# hsa-miR-4650-3p

Organism: Homo sapiens
Source: Harmonizome dataset TargetScan Predicted Conserved microRNA Targets
Set type: microRNA
Association: target gene-microRNA associations predicted using conserved miRNA seed sequences
Measurement: association by computational motif search

Genes (248):
RNF6, FUCA1, SPATA2, FLT3LG, PDE2A, MPC2, TXLNG, ELMOD2, THOC2, GDAP2, CREBL2, OCLN, TCF7L2, KRT36, LINGO2, TBP, FOXF2, WASL, RHOJ, POFUT4, HSPA5, ALCAM, TPD52, SPACA9, POU2AF3,
MBNL3, EHMT1, HMGA2, SYT14, ZBTB38, SRSF9, TBC1D15, TBCEL, KNDC1, SLC25A23, LRRC8C, MAP3K1, UNC5D, NCOA5, PHLDA2, ARIH2, FBXO32, EPX, CLDN22, UNC13C, CIMAP3, STAG1, GOLM2, UHMK1, OLFM3,
USP3, DORIP1, ATXN2, SPTSSB, BCORL1, ATP2B1, MAP3K21, SPRR2A, DNA2, MCCC2, GNB4, FOS, ZFAND5, DENND3, NKRF, SCARB2, EPHA8, ARRB1, PRKAA1, THAP9, CCDC25, TRPC7, RFX1, ERI1, CLDN12,
UBL3, HLF, ICOS, IQCB1, TRABD2B, CEP135, CUL3, TGFB1I1, SAMD8, BLID, SNRNP27, MTUS2, KLHL15, RHEB, CDKAL1, SLC25A27, SEPTIN7, SMARCAD1, CELF5, USP46, THAP5, EIF4G2, PLAGL1, AASS, SEMA4A,
ITGAX, H3-3B, PHC3, SLC43A1, LZTS3, HTR1E, OPCML, LPCAT3, TTLL4, CAP1, ARHGEF17, CTBP1, ICAM5, ACVR1C, ELP1, LYPD6, CHSY1, NAP1L1, SGCB, TSPAN5, TMEM168, BZW1, CRCT1, FBXL2, UBE2Q1,
TGFBR1, FIGNL2, STX3, FNDC3A, LRP3, NHLRC1, PHAF1, CLSPN, SCN3A, ZFYVE26, TOMM20, HAND1, ANTXR1, FIGN, LHX1, HOXD1, RAMAC, C3orf70, HLCS, LMO4, EFNA2, TRIM41, RFX6, XK, CCNYL1,
LYRM7, RIC8B, MACF1, TBC1D30, RAB11FIP4, NSD1, OSBPL3, STIMATE, RDH10, S1PR3, FAM78A, BACH2, UTRN, ADRB1, PAX6, QTMAN, PLEKHH1, DMD, NXT2, SPRYD4, BAZ2B, STX17, RAPH1, FGD6, NIPA1,
DLGAP2, TNRC6B, PCGF5, ZNF704, ZSWIM5, SBNO1, TMEM132E, DLST, NOL4L, MTMR2, GANAB, CCDC85C, SP8, KCTD16, CDK14, MDM4, ETNK2, TMEM121B, SLC4A4, SNN, KCNN3, LPP, YOD1, KLF9, AAK1,
SDK1, HYCC2, NFIA, LIMK2, CUX1, E2F6, SESTD1, MFSD8, KREMEN1, ARHGAP29, SLF2, RUFY3, HDLBP, CERCAM, CDKN1A, MIB1, DCUN1D4, ARFGEF2, ZNF148, PLXNA4, GXYLT1, STRBP, ERCC4, PRKCA, ULK2,
TMEM135, RASL10B, AMER3, MAP3K2, TMED5, HELZ, KCNC4, SNX30, TRIM2, STRN, ETNK1, TMED10, PLAGL2, ROBO2, ZNF710, MMS22L, FOXP2, SYT2, ATF7, ASPNAT, KIAA1549, NFAT5, SAMD12

Link: http://www.targetscan.org/cgi-bin/targetscan/vert_70/targetscan.cgi?mirg=hsa-miR-4650-3p
